MP_ABNORMAL_TESTIS_CORD_FORMATION
Mus musculus, MSigDB 2026.2.Mm, Mammalian Phenotype Ontology

any structural anomaly in the formation of the attachments derived from the primordial seminiferous cords that differentiate into seminiferous tubules in adolescence; defective testis cord formation is most likely to reflect abnormal function of either Sertoli cells or peritubular myoid (PTM) cells which normally cooperate to deposit a layer of basal lamina that defines the edges of individual testis cords

Exact source: MP:0006418

Members (12):
Adgrg1, Dhh, Fgf9, Foxc1, Gadd45g, Hhat, Map3k4, Nr0b1, Plekha1, Sgpl1, Smad1, Tcf21
